Organism: Homo sapiens
Source: Harmonizome dataset GO Biological Process Annotations 2025
Set type: biological process
Association: gene-biological process associations from curated gene annotations
Measurement: association by literature curation

Genes (10):
CHMP1A CHMP1B CHMP2A CHMP2B CHMP5 CHMP7 IST1 VPS4A VPS4B VTA1

Gene list: ESCRT complex disassembly
Link: http://amigo.geneontology.org/amigo/term/GO:1904896
